# modified amino acid transport

Organism: Homo sapiens
Source: Harmonizome dataset GO Biological Process Annotations 2015
Set type: biological process

The directed movement of modified amino acids into, out of or within a cell, or between cells, by means of some agent such as a transporter or pore. (Gene Ontology, GO_0072337)

Genes (23):
SLC25A32, NHERF1, SLC25A26, FOLR1, SLC19A1, SLC19A2, SLC16A12, SERPINA7, FOLR2, SLC1A4, CRYM, SLC46A1, SLC16A2, CTNS, FOLR3, TTR, SLC7A9, SLC22A8, SLC5A6, SLC6A8, PDPN, ABCC2, SLC3A1

Link: http://amigo.geneontology.org/amigo/term/GO:0072337
